Disease: Bronchial Diseases
Species: Homo sapiens
Database: DisGeNET, all sources
UMLS: C0006261
Class: Disease or Syndrome

Score 0.3 or more (3):
NOS2, TACR2, TACR1

Score below 0.1, mostly text-mined (3):
CXCL8, IL18, S100A9
